ribosome disassembly
Aspergillus nidulans FGSC A4, Gene Ontology annotations

The disaggregation of a ribosome into its constituent components; includes the dissociation of ribosomal subunits.

Identifier: GO:0032790
Parent terms: is a organelle disassembly
Child terms with annotated genes: rescue of stalled cytosolic ribosome (8)
Aspect: biological process
Evidence codes: IBA biological aspect of ancestor; IEA electronic annotation

Genes annotated directly (2):
- ANIA_10205 (ribosome-recycling factor): involved in, IBA
- mef2: involved in, IBA; IEA

Further genes annotated to more specific terms (8):
- ANIA_09437 (ubiquitin-protein ligase RKR1)
- ANIA_02063 (putative translation elongation factor EF-1 subunit)
- ANIA_05721 (transcriptional repressor TCF25 family protein)
- cpcB (guanine nucleotide-binding protein subunit beta)
- ANIA_07736 (putative C2H2 finger and ankyrin domain protein)
- ANIA_04530 (putative translation factor pelota)
- ANIA_10769 (putative DUF814 domain protein)
- ANIA_10068 (E3 ubiquitin-protein ligase HEL2)
